Organism: Arabidopsis thaliana
Source: Gene Ontology annotations
Aspect: biological process
Evidence codes: IBA biological aspect of ancestor; IMP mutant phenotype

Genes annotated directly (2):
- AT5G23610 (DYAD protein): involved in, IBA
- SWI1 (SWITCH1): acts upstream of or within, IMP PMID:11459834 | involved in, IBA

GO term: male meiosis sister chromatid cohesion
The joining of the sister chromatids of a replicated chromosome along the entire length of the chromosome that occurs during meiosis in a male.
Identifier: GO:0007065
Parent terms: is a meiotic sister chromatid cohesion
